# rhombomere 4 floor plate

Organism: Mus musculus
Source: Alliance of Genome Resources curated wild-type expression
Aspect: anatomical structure

Genes expressed here (7):
- Celsr1 (cadherin, EGF LAG seven-pass G-type receptor 1): (TS17, RNA in situ) PMID:36325991
- Cntn2 (contactin 2): (TS15, RNA in situ) PMID:14516669
- Ebf2 (early B cell factor 2): (TS15, RNA in situ) PMID:9389446
- Foxa2 (forkhead box A2): (TS18, immunohistochemistry) PMID:11076756
- Lmo1 (LIM domain only 1): (TS17, RNA in situ) PMID:17676642
- Nkx2-2 (NK2 homeobox 2): (TS18, immunohistochemistry) PMID:11076756
- Shh (sonic hedgehog signaling molecule): (TS18, immunohistochemistry) PMID:11076756

Identifier: EMAPA:16302
Parent terms: is a rhombomere floor plate; part of rhombomere 4
